Organism: Homo sapiens
Source: MSigDB 2026.2.Hs, GO cellular component

Members (6):
CEP192, PLK4, SASS6, CEP152, STIL, CPAP

Gene list: GOCC_PROCENTRIOLE_REPLICATION_COMPLEX
procentriole replication complex
Exact source: GO:0120099
